negative regulation of dermatome development
Macaca mulatta, Gene Ontology annotations

Any process that decreases the rate, frequency, or extent of the progression of the dermatome over time, from its initial formation to the mature structure. The dermatome is the portion of a somite that will form skin.

Identifier: GO:0061185
Parent terms: is a negative regulation of embryonic development; is a regulation of dermatome development
Regulates: negatively regulates dermatome development
Aspect: biological process
Evidence codes: IEA electronic annotation

Genes annotated directly (1):
- SFRP2 (secreted frizzled related protein 2): involved in, IEA
